# increased susceptibility to ischemic brain injury

Organism: Rattus norvegicus
Source: Rat Genome Database, Mammalian Phenotype annotations

more severe response, such as increased incidence and/or size of necrotic tissue, to lack of adequate blood flow resulting from trauma or disease, to support the normal functioning of all or part of the brain compared to controls

Genes whose perturbation gives this phenotype (1):
- Grin2a (glutamate ionotropic receptor NMDA type subunit 2A): PMID:14502288

Identifier: MP:0003076
Synonyms: decreased resistance to ischaemic brain injury; decreased resistance to ischemic brain injury; increased CNS stroke; increased susceptibility to ischaemic brain injury
Parent terms: is a abnormal response to CNS ischemic injury; is a increased susceptibility to injury; is a increased response to brain injury
